Pathway: altered androgen signaling pathway
Species: Homo sapiens
Database: Rat Genome Database Pathway Ontology annotations
Description: An androgen signaling pathway that deviates from what its normal course should be. Altered androgen signaling, due to upregulation of the androgen receptor, has been implicated in prostate cancer.
Identifier: PW:0000784
Parent terms: is a androgen signaling pathway; is a altered transcription factor mediated signaling pathway; is a altered sex steroids signaling pathway; is a altered transcription pathway via transcription factor mediated signaling
Evidence codes: TAS traceable author statement

Genes annotated directly (3):
- NCOR2 (nuclear receptor corepressor 2): TAS PMID:23759327
- AR (androgen receptor): TAS PMID:18008377; TAS PMID:23759327
- NCOA2 (nuclear receptor coactivator 2): TAS PMID:23759327
